RBM41
Homo sapiens, miEAA, miRTarBase mature

microRNAs (86):
hsa-miR-106a-5p, hsa-miR-106b-5p, hsa-miR-1234-3p, hsa-miR-124-5p, hsa-miR-138-1-3p, hsa-miR-138-2-3p, hsa-miR-150-5p, hsa-miR-17-5p, hsa-miR-186-3p, hsa-miR-197-3p, hsa-miR-205-3p, hsa-miR-20a-5p, hsa-miR-20b-5p, hsa-miR-26b-5p, hsa-miR-302a-3p, hsa-miR-302b-3p, hsa-miR-302c-3p, hsa-miR-302d-3p, hsa-miR-302e, hsa-miR-3124-3p, hsa-miR-3156-3p, hsa-miR-329-3p, hsa-miR-3613-5p, hsa-miR-362-3p, hsa-miR-372-3p,
hsa-miR-373-3p, hsa-miR-3941, hsa-miR-412-3p, hsa-miR-4255, hsa-miR-4279, hsa-miR-4282, hsa-miR-4301, hsa-miR-4438, hsa-miR-4639-3p, hsa-miR-4659a-3p, hsa-miR-4659b-3p, hsa-miR-466, hsa-miR-4665-3p, hsa-miR-4672, hsa-miR-4707-5p, hsa-miR-4731-5p, hsa-miR-4760-3p, hsa-miR-4793-5p, hsa-miR-5000-5p, hsa-miR-5003-3p, hsa-miR-5009-5p, hsa-miR-501-5p, hsa-miR-5089-5p, hsa-miR-511-3p, hsa-miR-512-3p,
hsa-miR-5196-3p, hsa-miR-519d-3p, hsa-miR-520a-3p, hsa-miR-520b-3p, hsa-miR-520c-3p, hsa-miR-520d-3p, hsa-miR-520e-3p, hsa-miR-520g-3p, hsa-miR-520h, hsa-miR-526b-3p, hsa-miR-532-3p, hsa-miR-545-5p, hsa-miR-5589-5p, hsa-miR-5696, hsa-miR-579-3p, hsa-miR-592, hsa-miR-597-5p, hsa-miR-603, hsa-miR-619-5p, hsa-miR-627-3p, hsa-miR-629-3p, hsa-miR-6504-3p, hsa-miR-6506-5p, hsa-miR-664b-3p, hsa-miR-6749-3p,
hsa-miR-6754-3p, hsa-miR-6778-3p, hsa-miR-6794-3p, hsa-miR-6837-3p, hsa-miR-6875-3p, hsa-miR-7107-5p, hsa-miR-7108-3p, hsa-miR-7151-3p, hsa-miR-8058, hsa-miR-8485, hsa-miR-93-5p
